ATP phosphatase (ATPase)
Therapeutic Target Database, clinical trial target



Drugs by highest clinical status
Phase 2: LYC-30937 (modulator)
Discontinued in Phase 2: BY-1949 (modulator)
Terminated: FR-76830 (modulator)
